Organism: Homo sapiens
Source: MSigDB 2026.2.Hs, GO biological process

Members (10):
PLA2G4C, LPCAT2, PLA2G6, PAFAH1B2, CHPT1, PAFAH1B3, PLA2G4A, PAFAH1B1, PLA2G7, PLA2G10

Gene list: GOBP_PLATELET_ACTIVATING_FACTOR_METABOLIC_PROCESS
platelet activating factor metabolic process
Exact source: GO:0046469
